Hereditary Hemorrhagic Telangiectasia, Type 2
Homo sapiens, Rat Genome Database disease ontology annotations

Identifier: DOID:9005819
Synonyms: ACVRL1-RELATED DISORDER; HHT2 PULMONARY ARTERIAL HYPERTENSION, HEREDITARY HEMORRHAGIC TELANGIECTASIA-RELATED,; Osler-Rendu-Weber Syndrome 2; TELANGIECTASIA, HEREDITARY HEMORRHAGIC, TYPE II
Parent terms: is a hereditary hemorrhagic telangiectasia
Evidence codes: EXP inferred from experiment; IAGP association of genotype and phenotype; ISO sequence orthology

Genes annotated directly (2):
- ACVRL1 (activin A receptor like type 1): EXP from CTD; IAGP from ClinVar; IAGP from OMIM; 61 more
- ENG (endoglin): IAGP from ClinVar PMID:25741868
